Organism: Homo sapiens
Source: Probes & Drugs

Targets (23):
- AKT2 (AKT serine/threonine kinase 2): biochemical pActivity 5.12
- CNGA1 (cyclic nucleotide gated channel subunit alpha 1): blocker, antagonist
- CYP2D6 (cytochrome P450 family 2 subfamily D member 6 (gene/pseudogene)): biochemical pActivity 5.3
- CYP3A4 (cytochrome P450 family 3 subfamily A member 4): biochemical pActivity 4.7
- GLA (galactosidase alpha): biochemical pActivity 4.05
- LEF: biochemical pActivity 4.5
- LMNA (lamin A/C): biochemical pActivity 6.52
- MYLK (myosin light chain kinase): biochemical pActivity 4.17
- NFKB1 (nuclear factor kappa B subunit 1): biochemical pActivity 5.0
- PFMRK: biochemical pActivity 4.16
- PMP22 (peripheral myelin protein 22): biochemical pActivity 4.17
- PRKACA (protein kinase cAMP-activated catalytic subunit alpha): biochemical pActivity 5.28
- PRKCA (protein kinase C alpha): biochemical pActivity 4.82
- PRKCB (protein kinase C beta): biochemical pActivity 4.82
- PRKCD (protein kinase C delta): biochemical pActivity 4.82
- PRKCE (protein kinase C epsilon): biochemical pActivity 4.82
- PRKCG (protein kinase C gamma): biochemical pActivity 4.82
- PRKCH (protein kinase C eta): biochemical pActivity 4.82
- PRKCI (protein kinase C iota): biochemical pActivity 4.82
- PRKCQ (protein kinase C theta): biochemical pActivity 4.82
- PRKCZ (protein kinase C zeta): biochemical pActivity 4.82
- PRKD1 (protein kinase D1): biochemical pActivity 4.82
- PRKD3 (protein kinase D3): biochemical pActivity 4.82

Compound: H-8
